Relations of Homo sapiens SNHG8 in curated interaction databases, through Pathway Commons

SNHG8 interacts with HNRNPH1 (BioGRID) [PMID 26760575]; RIGI (BioGRID) [PMID 32513696].